GO term: gamma DNA polymerase complex
Species: Candida dubliniensis CD36
Database: Gene Ontology annotations
Description: A DNA polymerase complex consisting of a large subunit, responsible for the catalytic activities, and a small accessory subunit. Functions in the replication and repair of mitochondrial DNA.
Identifier: GO:0005760
Parent terms: is a DNA polymerase complex; is a mitochondrial protein-containing complex; part of mitochondrial matrix
Aspect: cellular component
Evidence codes: IEA electronic annotation

Genes annotated directly (1):
- CD36_61650 (DNA-directed DNA polymerase gamma): part of, IEA
